Organism: Mus musculus
Source: MSigDB 2026.2.Mm, GO molecular function

Members (41):
- Adh1 (alcohol dehydrogenase 1 (class I))
- Adh4 (alcohol dehydrogenase 4 (class II), pi polypeptide)
- Adh5 (alcohol dehydrogenase 5 (class III), chi polypeptide)
- Adh6a (alcohol dehydrogenase 6A (class V))
- Adh6b (alcohol dehydrogenase 6B (class V))
- Adh7 (alcohol dehydrogenase 7 (class IV), mu or sigma polypeptide)
- Adhfe1 (alcohol dehydrogenase, iron containing, 1)
- Akr1b8 (aldo-keto reductase family 1, member B8)
- Akr1c12 (aldo-keto reductase family 1, member C12)
- Akr1c13 (aldo-keto reductase family 1, member C13)
- Akr1c14 (aldo-keto reductase family 1, member C14)
- Akr1c18 (aldo-keto reductase family 1, member C18)
- Akr1c19 (aldo-keto reductase family 1, member C19)
- Akr1c20 (aldo-keto reductase family 1, member C20)
- Akr1c21 (aldo-keto reductase family 1, member C21)
- Akr1c6 (aldo-keto reductase family 1, member C6)
- Akr1cl (aldo-keto reductase family 1, member C-like)
- Dhrs3 (dehydrogenase/reductase 3)
- Dhrs7c (dehydrogenase/reductase 7C)
- Dhrs9 (dehydrogenase/reductase 9)
- Dhrsx (dehydrogenase/reductase X linked)
- H6pd (hexose-6-phosphate dehydrogenase (glucose 1-dehydrogenase))
- Hsd17b10 (hydroxysteroid (17-beta) dehydrogenase 10)
- Hsd17b13 (hydroxysteroid (17-beta) dehydrogenase 13)
- Hsd17b6 (hydroxysteroid (17-beta) dehydrogenase 6)
- Hsd3b1 (hydroxy-delta-5-steroid dehydrogenase, 3 beta- and steroid delta-isomerase 1)
- Hsd3b2 (hydroxy-delta-5-steroid dehydrogenase, 3 beta- and steroid delta-isomerase 2)
- Rdh1 (retinol dehydrogenase 1 (all trans))
- Rdh10 (retinol dehydrogenase 10 (all-trans))
- Rdh11 (retinol dehydrogenase 11)
- Rdh12 (retinol dehydrogenase 12)
- Rdh16 (retinol dehydrogenase 16)
- Rdh16f2 (RDH16 family member 2)
- Rdh19 (retinol dehydrogenase 19)
- Rdh5 (retinol dehydrogenase 5)
- Rdh7 (retinol dehydrogenase 7)
- Rdh8 (retinol dehydrogenase 8)
- Rdh9 (retinol dehydrogenase 9)
- Sdr16c5 (short chain dehydrogenase/reductase family 16C, member 5)
- Sdr9c7 (4short chain dehydrogenase/reductase family 9C, member 7)
- Sord (sorbitol dehydrogenase)

Set: GOMF_ALCOHOL_DEHYDROGENASE_NADPLUS_ACTIVITY
alcohol dehydrogenase (NAD+) activity
Exact source: GO:0004022
